Regulator (lncRNA or gene): SLCO4A1-AS1 (SLCO4A1 antisense RNA 1)
Species: Homo sapiens
Database: LncTarD

Positively regulated targets (6):
- CTNNB1 (catenin beta 1): Colorectal cancer, protein stability, WNT/beta-catenin signaling pathway(+);cell growth(+);cell metastasis(+); PMID 30201010
- EGFR (epidermal growth factor receptor): Colorectal cancer, cell proliferation(+);cell invasion(+);cell migration(+); PMID 31853225
- MAPK: Colorectal cancer, cell proliferation(+);cell invasion(+);cell migration(+); PMID 31853225
- NFE2L1 (NFE2 like bZIP transcription factor 1): Lung adenocarcinoma, ceRNA(miR-4701-5p), cell proliferation(+);cell motility(+);chemoresistance(+);WNT signaling pathway(+); PMID 32762035
- PARD3 (par-3 family cell polarity regulator): Colorectal cancer, ceRNA(miR-508-3p), cell proliferation(+);cell autophagy(+); PMID 31308265
- SLCO4A1 (solute carrier organic anion transporter family member 4A1): Colon cancer, ceRNA(miR-150-3p), cancer progression(+); PMID 33958701
